# absent optic nerve

Organism: Mus musculus
Source: Mouse Genome Informatics, Mammalian Phenotype annotations of single-gene genotypes

absence of the second cranial nerve which is responsible for conveying visual information from the retina to the brain

Genes whose perturbation gives this phenotype (27):
- Six6 (sine oculis-related homeobox 6): Six6<tm1Rsd>/Six6<tm1Rsd> PMID:12130660
- Tkfc (triokinase, FMN cyclase): Tkfc<em1(IMPC)Ccpcz>/Tkfc<em1(IMPC)Ccpcz>
- Aifm1 (apoptosis-inducing factor, mitochondrion-associated 1): Aifm1<Hq>/Aifm1<Hq> PMID:18791645; Aifm1<Hq>/Y PMID:18791645
- Crbn (cereblon): Crbn<tm1b(KOMP)Wtsi>/Crbn<tm1b(KOMP)Wtsi>
- Vsx2 (visual system homeobox 2): Vsx2<or-J>/Vsx2<or-J> PMID:827941; Vsx2<or>/Vsx2<or> PMID:13994395
- Smoc1 (SPARC related modular calcium binding 1): Smoc1<Tn(sb-lacZ,GFP)IR3.PV384Jtak>/Smoc1<Tn(sb-lacZ,GFP)IR3.PV384Jtak> PMID:21194678
- Cacna1f (calcium channel, voltage-dependent, alpha 1F subunit): Cacna1f<tm1.1(KOMP)Vlcg>/Cacna1f<tm1.1(KOMP)Vlcg>
- Dsc3 (desmocollin 3): Dsc3<tm1b(EUCOMM)Wtsi>/Dsc3<+>
- Slx4 (SLX4 structure-specific endonuclease subunit): Slx4<tm1a(EUCOMM)Wtsi>/Slx4<tm1a(EUCOMM)Wtsi> PMID:21240276
- Trp53 (transformation related protein 53): Trp53<tm1.2Awbr>/Trp53<tm1.2Awbr> PMID:21411755
- Gli3 (GLI-Kruppel family member GLI3): Gli3<TgBR>/Gli3<TgBR> PMID:12112872
- Rbm20 (RNA binding motif protein 20): Rbm20<em1(IMPC)Mbp>/Rbm20<em1(IMPC)Mbp>
- Krit1 (KRIT1, ankyrin repeat containing): Krit1<tm1.1(KOMP)Vlcg>/Krit1<+>
- Phldb2 (pleckstrin homology like domain, family B, member 2): Phldb2<em1(IMPC)H>/Phldb2<em1(IMPC)H>
- Angptl4 (angiopoietin-like 4): Angptl4<tm1b(EUCOMM)Hmgu>/Angptl4<tm1b(EUCOMM)Hmgu>
- Tfam (transcription factor A, mitochondrial): Tfam<tm1.1Lrsn>/Tfam<tm1.1Lrsn> PMID:9500544
- Hcls1 (hematopoietic cell specific Lyn substrate 1): Hcls1<em1(IMPC)Ccpcz>/Hcls1<em1(IMPC)Ccpcz>
- Prepl (prolyl endopeptidase-like): Prepl<em1(IMPC)H>/Prepl<em1(IMPC)H>
- Atg9b (autophagy related 9B): Atg9b<tm1b(KOMP)Mbp>/Atg9b<tm1b(KOMP)Mbp>
- Mitf (melanogenesis associated transcription factor): Mitf<Mi>/Mitf<Mi> PMID:4963367
- Gpx7 (glutathione peroxidase 7): Gpx7<tm1.1(KOMP)Vlcg>/Gpx7<tm1.1(KOMP)Vlcg>
- Timp4 (tissue inhibitor of metalloproteinase 4): Timp4<em1(IMPC)Mbp>/Timp4<em1(IMPC)Mbp>
- Rpl24 (ribosomal protein L24): Rpl24<Bst>/Rpl24<+> PMID:9331275
- Atoh7 (atonal bHLH transcription factor 7): Atoh7<tm1Gla>/Atoh7<tm1Gla> PMID:11493566; Atoh7<tm1Gan>/Atoh7<tm1Gan> PMID:18787067; Atoh7<tm1Gan>/Atoh7<tm2(Neurod4)Whk> PMID:18787067; 2 more
- Ccdc25 (coiled-coil domain containing 25): Ccdc25<em1(IMPC)Mbp>/Ccdc25<+>
- Bmp4 (bone morphogenetic protein 4): Bmp4<tm1Blh>/Bmp4<+> PMID:11722794
- Bnip3 (BCL2/adenovirus E1B interacting protein 3): Bnip3<em1(IMPC)Mbp>/Bnip3<em1(IMPC)Mbp>

Identifier: MP:0001333
Synonyms: absent CN-II nerve; absent optic II nerve
Parent terms: is a abnormal optic nerve morphology
